Organism: Homo sapiens
Source: Harmonizome dataset DisGeNET Gene-Disease Associations
Set type: disease
Association: gene-disease associations curated from genetic association studies
Measurement: genetic association by data aggregation from genome-wide association and other genetic association studies

Genes (37):
- SOD3 (superoxide dismutase 3)
- LCK (LCK proto-oncogene, Src family tyrosine kinase)
- TAC1 (tachykinin precursor 1)
- LGALS3 (galectin 3)
- CCL11 (C-C motif chemokine ligand 11)
- IL33 (interleukin 33)
- PLG (plasminogen)
- FPR2 (formyl peptide receptor 2)
- SOCS3 (suppressor of cytokine signaling 3)
- IL4 (interleukin 4)
- IL5 (interleukin 5)
- EPHB2 (EPH receptor B2)
- NGF (nerve growth factor)
- TSLP (thymic stromal lymphopoietin)
- TRPA1 (transient receptor potential cation channel subfamily A member 1)
- IFNG (interferon gamma)
- MAPK1 (mitogen-activated protein kinase 1)
- POSTN (periostin)
- LOC102723971 (lipocalin 1-like)
- CCL5 (C-C motif chemokine ligand 5)
- IL17A (interleukin 17A)
- TLR2 (toll like receptor 2)
- SPP1 (secreted phosphoprotein 1)
- TMSB4X (thymosin beta 4 X-linked)
- SERPINE1 (serpin family E member 1)
- MAPK8 (mitogen-activated protein kinase 8)
- SERPINB2 (serpin family B member 2)
- IRF1 (interferon regulatory factor 1)
- SOCS5 (suppressor of cytokine signaling 5)
- TEK (TEK receptor tyrosine kinase)
- CCR2 (C-C motif chemokine receptor 2)
- TNF (tumor necrosis factor)
- CCL7 (C-C motif chemokine ligand 7)
- IL13 (interleukin 13)
- ANXA1 (annexin A1)
- CCL2 (C-C motif chemokine ligand 2)
- TRPV1 (transient receptor potential cation channel subfamily V member 1)

Set: Allergic Conjunctivitis
A chronic conjunctivitis that is an inflammation of the conjunctiva involing red, itchy, and watery eyes a resulting from an exposure to an allergen or an irritant. (Human Disease Ontology, DOID_11204)
Link: https://www.disgenet.org/browser/0/1/0/C0009766
